Organism: Macaca mulatta
Source: Gene Ontology annotations
Aspect: molecular function
Evidence codes: IBA biological aspect of ancestor; IEA electronic annotation

Genes annotated directly (1):
- DPAGT1: enables, IEA; IBA

GO term: UDP-N-acetylglucosamine-dolichyl-phosphate N-acetylglucosaminephosphotransferase activity
Catalysis of the reaction: UDP-N-acetyl-D-glucosamine + dolichyl phosphate = UMP + N-acetyl-D-glucosaminyl-diphosphodolichol.
Identifier: GO:0003975
Synonyms: UDP-N-acetylglucosamine-dolichyl-phosphate N-acetylglucosamine-1-phosphate transferase activity
Parent terms: is a phosphotransferase activity, for other substituted phosphate groups
